# Abnormal Eye Morphology MP:0002092

Organism: Mus musculus
Source: Enrichr library MGI Mammalian Phenotype Level 4 2024
Set type: genes associated with a phenotype
Resource: http://www.informatics.jax.org/

Genes (423):
Aplnr, Fmo3, Sack1d, Otx1, Ica1, Kat5, Gja8, Krt72, Ptprz1, Nkiras1, Osbpl8, Crbn, Tyro3, Zc2hc1c, Pknox1, Stim1, Ccdc186, Axin2, Sirt6, Casp3, Otx2, Map1b, Chsy1, Lrrc8a, Top2b,
Riok3, Plekha1, Bbs1, Krit1, Malrd1, Ccbe1, Mab21l2, Hectd1, Fbxo5, Ubox5, Pde11a, Oprl1, Cnpy4, Camk1d, Rag1, Gpc1, Nt5e, Scrib, Twist2, Fer, Mitf, C5ORF34, Grm6, Bfsp1, Vwc2l,
Prdm15, Fuz, Gas6, Pgap1, Rnf10, Rac1, Map3k1, Hesx1, Phox2b, Crybg1, Cdkn2a, Asphd1, Ssbp2, Alkbh1, Clcn3, Fras1, Srr, Ypel2, Rbm22, Chd2, Nans, Rab11fip2, Lmx1b, Dnase1l2, Tcof1,
Colgalt1, Foxl2, Chtop, Cib4, Adamtsl4, Slc9a8, Frem1, Hs3st5, Barx2, Entpd1, Bex3, Washc3, Il20rb, P4htm, Ccr8, Ppia, Ccdc198, Mfng, Pdcd6ip, Akap13, Pex3, B3galt6, Chst2, Mfsd1, Tbx1,
Pax2, Unc5cl, Lrfn5, Grhl3, Foxj3, Sema4a, Kcnh8, Pcnt, Ephb1, Foxd4, Gp2, Por, Spns2, Serpinc1, Cnpy2, Zc2hc1a, Ephb2, Trap1, Lhfpl6, Pja1, Mib2, Lrch2, Mthfd2, Idua, Tgfa,
Morc4, Pign, Frem2, Egfr, Sufu, Plod3, Slc17a8, Slc4a8, Snx10, Jun, Sclt1, Pcdhb5, Resf1, Kcnab2, 2900026A02Rik, Dock11, Hs6st1, Aadac, Mcts1, Edc3, Adrb2, Nt5c3, Eloa, Hacl1, Jag1,
Cyp4v3, Amotl2, Eml2, Fa2h, Vrk3, Ffar3, Larp6, Psap, Thop1, Luc7l, Grik5, Foxe3, Psd, Tnfrsf11b, Hacd3, Smpd4, Med1, Man2b1, Slc22a3, Cgnl1, Foxc2, Arsa, Atrn, Dctn5, Phgdh,
Stk35, Gars1, Psph, Acot1, Eef1d, Naaladl2, Taf15, Prss12, Dzip1l, Sec24b, Ift122, Kif21a, Egr1, Clcn6, Sptan1, Cdk6, Slc17a9, Nr1d1, Rpl12, Zbed3, Or1e1, Hcls1, Tcaf2, Dync2h1, Pole2,
Il17rc, Vwa2, Yy2, Rxra, Pla2g2f, Dph1, Chd7, Pygo2, Tnfrsf18, Lmod3, Mks1, Mmachc, Mmp16, Foxg1, Gapvd1, Foxf2, Meis3, Flna, Ndst1, Gna15, Tacstd2, Dlgap1, Chst8, Inhbb, Mycbp2,
Ndrg3, Impg2, Extl3, Adgb, Mapk6, Ext1, Fbn2, Irgm1, Rasgrp3, Aire, Laptm4b, Adamts1, Iglon5, Sox14, Rbm10, Cdc50b, Prrc2b, Il9r, Slc5a7, Rundc1, Bloc1s6, Cxcl1, Lrrc8c, Bmp4, Fam53a,
TP63, Zc3h4, Gas1, Lrp2, Shisal1, Rax, Tcf21, Chuk, Tango6, Slc38a10, Kbtbd12, C1ORF21, Zc3hav1l, Bcar3, Parp1, Tsnax, Klk13, Trp53inp2, C1qtnf12, Cds1, Qars1, Atp11a, Btbd7, Ncf1, Irx6,
Cfap91, TAAR8, Ambn, Abl1, Atp8b1, Rad23b, Upf3a, Tceal1, Pnkp, Adamts6, Cops7a, Plcb1, Pald1, Pdgfb, Gpx7, Wdr11, Alk, Vsx2, Adamts9, Pitx3, Col4a1, H2BC10, Rtl5, Tgds, Nrtn,
Sparc, L2hgdh, Itgb5, Tbx3, Suclg2, Churc1, Fsd2, Eda, Spred1, Ctsh, Sirt1, Trak2, Dach2, Rdh10, Itgb6, Prcp, Myo10, Inpp5e, Iars2, Msx2, Plppr5, Fcgbp, Kat14, Slc38a7, Nucks1,
Pax6, Hif1an, Atmin, Foxc1, Ltbp3, Opn3, Hsd17b4, Ctnnb1, Gzf1, Notch2, Csgalnact1, Hdgfl3, Pde6a, Mcl1, Vcan, SLCO1B1, Scin, Adgrl4, Shroom2, Apbb2, Ifngr1, Flt3, Gsg1l, Abhd13, St14,
Mgst2, Cav2, Gli3, Pitx2, Zbtb48, Rbbp4, Tspan32, Il21r, Crim1, Tprg1, Tctn1, Ap1s2, SSPOP, Nav3, Crygc, Msx1, Rnf168, Fndc3b, Rab23, Cndp2, Nipbl, Chd1, Negr1, Btf3, Fkbp11,
Hook2, Chsy3, Gpatch3, Pmm2, Kcnt1, Kcne3, Adam17, Lgr6, Phactr1, Tph2, Grik4, Abhd17c, Col8a2, Smad2, Efemp1, Lrrtm2, Degs1, GULOP, Slc29a1, Myct1, Fth1, Nat1, Tle4, Pdgfrb, Ints15,
Nucb1, Wfdc1, Xpo5, S100a1, Shh, Sstr2, Grip1, Atg9b, Arhgap35, Clcn1, Lrrtm1, Elovl4, Naa10, Kpna2, Pfas, Tmem160, Zdhhc14, Cacna1f, Catsper3, Abhd11, Pabpc5, Id3, Nck1
